GO term: molecular function inhibitor activity
Species: Bos taurus
Database: Gene Ontology annotations
Description: A molecular function regulator that inhibits or decreases the activity of its target via non-covalent binding that does not result in covalent modification to the target.
Identifier: GO:0140678
Parent terms: is a molecular function regulator activity
Child terms with annotated genes: enzyme inhibitor activity (381); signaling receptor inhibitor activity (14); ATPase inhibitor activity (7); transcription regulator inhibitor activity (27); receptor ligand inhibitor activity (9); transporter inhibitor activity (24)
Aspect: molecular function
Further genes annotated only to more specific terms: 443
Evidence codes: EXP inferred from experiment; IBA biological aspect of ancestor; IDA direct assay; IEA electronic annotation; ISS sequence or structural similarity

Genes annotated directly (9):
- BEX3 (brain expressed X-linked 3): enables, ISS
- LOC767968 (brain expressed X-linked 2): enables, ISS
- NLRC5 (NLR family CARD domain containing 5): enables, IBA
- NLRX1 (NLR family member X1): enables, IBA
- P00974: enables, EXP PMID:11320305
- PPP1R1B (protein phosphatase 1 regulatory inhibitor subunit 1B): enables, EXP PMID:6319628; IDA PMID:6319628
- PSENEN (presenilin enhancer, gamma-secretase subunit): enables, ISS
- SLC4A1AP (solute carrier family 4 member 1 adaptor protein): enables, IBA
- THRSP (thyroid hormone responsive): enables, IBA; IEA

Genes annotated directly: enables, IEA (8):
- CDKN1A (cyclin dependent kinase inhibitor 1A)
- CDKN1C (cyclin dependent kinase inhibitor 1C)
- FBXO5 (F-box protein 5)
- SPRY2 (sprouty RTK signaling antagonist 2)
- SOST (sclerostin)
- BRCA2 (BRCA2 DNA repair associated)
- WWP2 (WW domain containing E3 ubiquitin protein ligase 2)
- FRAT1 (FRAT regulator of WNT signaling pathway 1)
